Organism: Homo sapiens
Source: Probes & Drugs

Targets (9):
- RORC (RAR related orphan receptor C): biochemical pActivity 4.78
- TIMM23 (translocase of inner mitochondrial membrane 23): biochemical pActivity 4.74
- RAB9A (RAB9A, member RAS oncogene family): biochemical pActivity 5.65
- MEN1 (menin 1): biochemical pActivity 5.05
- AMPC: biochemical pActivity 6.2
- NPC1 (NPC intracellular cholesterol transporter 1): biochemical pActivity 5.45
- FBXO3 (F-box protein 3): biochemical pActivity 4.5
- POLB (DNA polymerase beta): biochemical pActivity 4.65
- KMT2A (lysine methyltransferase 2A): biochemical pActivity 5.05

Compound: GI-523285
